Gene list: PMC5874888 F4
Species: Homo sapiens
Database: Enrichr library PFOCR Pathways 2023
Study: PMC5874888
Set type: genes read from a pathway figure of a published paper
Resource: https://pfocr.wikipathways.org/

Genes (10):
- CAT (catalase)
- LDHA (lactate dehydrogenase A)
- LONP1 (lon peptidase 1, mitochondrial)
- MTOR (mechanistic target of rapamycin kinase)
- P4HA1 (prolyl 4-hydroxylase subunit alpha 1)
- PDK1 (pyruvate dehydrogenase kinase 1)
- RPS6KA3 (ribosomal protein S6 kinase A3)
- SIAH2 (siah E3 ubiquitin protein ligase 2)
- SLC25A1 (solute carrier family 25 member 1)
- VHL (von Hippel-Lindau tumor suppressor)
